Organism: Homo sapiens
Source: Comparative Toxicogenomics Database

Marker or mechanism genes (12):
- GDF1 (growth differentiation factor 1): PMID 17924340
- JAG1 (jagged canonical Notch ligand 1): PMID 11152664
- FOXC2 (forkhead box C2): PMID 25093829
- HAND2 (heart and neural crest derivatives expressed 2): PMID 25093829
- FOXH1 (forkhead box H1): PMID 25093829
- FLT4 (fms related receptor tyrosine kinase 4): PMID 28991257
- FOXC1 (forkhead box C1): PMID 25093829
- ZFPM2 (zinc finger protein, FOG family member 2): OMIM 187500
- NKX2-5 (NK2 homeobox 5): OMIM 187500
- GATA4 (GATA binding protein 4): OMIM 187500
- TBX1 (T-box transcription factor 1): PMID 25093829
- GATA6 (GATA binding protein 6): OMIM 187500

Disease: Tetralogy of Fallot
Identifier: MESH:D013771
